Fraser syndrome 3
Homo sapiens, GenCC gene-disease validity submissions

Identifier: MONDO:0054739

Genes (1):
- GRIP1 (glutamate receptor interacting protein 1): definitive (autosomal recessive, ClinGen) PMID:11983858 PMID:14730302; strong (autosomal recessive, Labcorp Genetics (formerly Invitae)) PMID:22510445 PMID:24357607; strong (autosomal recessive, G2P) PMID:22510445 PMID:24357607; strong (autosomal recessive, PanelApp Australia) PMID:22510445 PMID:24357607; 1 more
